neuroblast migration
Sus scrofa, Gene Ontology annotations

The orderly movement of a neuroblast from one site to another, often during the development of a multicellular organism or multicellular structure. A neuroblast is any cell that will divide and give rise to a neuron.

Identifier: GO:0097402
Parent terms: is a cell migration
Aspect: biological process
Evidence codes: IEA electronic annotation

Genes annotated directly (1):
- SIX3 (SIX homeobox 3): involved in, IEA
